Ash2l (ASH2 like histone lysine methyltransferase complex subunit)
Mus musculus, RegNetwork

Targets (13):
Esrrb, Foxp3, Mafk, Mll2, Nfe2, Pou5f1, Rbbp5, Rnf2, Runx1, Tbx1, Tfap2d, Tfcp2l1, Wdr5
